Organism: Homo sapiens
Source: Harmonizome dataset DisGeNET Gene-Phenotype Associations
Set type: phenotype
Association: gene-phenotype associations curated from genetic association studies
Measurement: genetic association by data aggregation from genome-wide association and other genetic association studies

Genes (7):
HSPA1L, EREG, TBX21, IL1B, CRP, ZFTRAF1, HSPA6

Gene list: Deep Caries
Link: https://www.disgenet.org/browser/0/1/0/C0333523
